PFOCR Pathways 2023
Organism: Homo sapiens
Source: Enrichr
Each entry lists genes read from a pathway figure of a published paper.

## PMC7693401 F4
Genes: IL33, MYD88, HMGB1, TNF, FYN, HIF1A, TLR4

## PMC7368652 F3
Genes: GSK3B, TAFAZZIN, MIF, SOST, AJUBA, MTOR

## PMC6791490 F3
Genes: TRHR, TRB, TH, TPO, TRH, AHR, TSHR

## PMC6794370 F7
Genes: FIS1, OPA1, MIEF2, MIEF1, MFF, MFN1

## PMC3148569 F6
Genes: COL1A2, SMAD3, SMAD2, SMAD4, CCN2, TGFBR2, BMP6

## PMC4575837 F2
Genes: EGF, TFAM, NRF1, FOXO3, SIRT3, SOD2

## PMC6796064 F1
Genes: RNF213, CRABP1, HGF, IFNG, IGF1

## PMC3854132 F1
Genes: EGF, BAD, PTEN, VIP, EGFR, MCL1

## PMC6797571 F2
Genes: PCNP, BIK, BAD, TLR9, TLR4, TLR3

## PMC6797860 F1
Genes: STAT1, IL27, STAT3, EBI3, STAT4, IL12RB2, IL12RB1

## PMC6797978 F6
Genes: MMP1, MMP2, CXCR4, PRDX1, TAGLN2, MMP1A

## PMC6798356 F2
Genes: SET, MMP12, CDH1, TNF, S100A4, MMP9

## PMC6798812 F11
Genes: RET, CNTF, GDNF, BDNF, LRR1, GFRA1, NGF, C2

## PMC6798880 F2
Genes: RALB, AXL, TBK1, KRAS, GRB2, MTOR, GAS6

## PMC6799822 F7
Genes: MUC5AC, STAT6, CLCA1, HES1, EGFR

## PMC6800568 F1
Genes: CXCL10, MYD88, TLR9, TREX1, IRAK4, CGAS, TLR7, DNASE1L3

## PMC6801436 F2
Genes: STAT1, STAT2, IFNG, TYK2, JAK1, JAK2

## PMC6801506 F3
Genes: UNK, NRAS, AMBP, ANAPC7, KRT10

## PMC6801718 F10
Genes: TGFB1, SMAD3, SMAD2, AGO2, CFTR

## PMC6801762 F1
Genes: SMOX, SLC22A1, SLC22A3, SLC22A2, SLC3A2, PAOX, SAT1

## PMC6802183 F7
Genes: EGF, GRP, ARNT, NF1, PTEN, GRB2, EGFR

## PMC6803569 F4
Genes: LDHA, CDK4, BCL2, BAX, TWIST1, EZH2

## PMC3879958 F1
Genes: NF1, RALGDS, TIAM1, RAF1, RIN1

## PMC2784662 F1
Genes: ELF3, RHEB, PTEN, RICTOR, PDK1, MTOR

## PMC6805690 F1
Genes: GSK3B, MYC, PTEN, HES1, MDM2

## PMC6805690 F4
Genes: NOTCH1, GSK3B, MYC, PTEN, MCM6, MTOR, MCM2

## PMC6805690 F6
Genes: NOTCH1, HEY1, PTEN, HES1, SIRT1, MDM2

## PMC6811524 F1
Genes: MMP7, GSK3B, APC, CCND1, MYC

## PMC6811524 F3
Genes: MMP7, GSK3B, IL6, OLFM4, APC, CCND1, CDH1, BCL2

## PMC6811614 F1
Genes: WIF1, SOST, BAK1, DKK1, MSC

## PMC6813133 F3
Genes: CCNB2, MED4, GMNN, AURKA, TCP1, ANAPC2

## PMC6652211 F6
Genes: BCR, EPO, PLCG1, EPOR, EPHB4

## PMC5834520 F2
Genes: EGF, MMP2, PTEN, MMP9, HIF1A, EGFR, CD44

## PMC6815035 F5
Genes: ELOVL1, PRKAA2, CAT, ACOX1, PRKAG2, CAMKK1, PLD4, FADS2

## PMC6815304 F3
Genes: MMP13, SRC, GSK3B, NOS3, CDH2, MTOR, RUNX2

## PMC4532781 F1
Genes: ROCK1, HTT, HAP1, ATG4B, MTOR

## PMC6815541 F1
Genes: MAP2K4, TCTN2, TRIL, KLF4, TLR4

## PMC6815593 F9
Genes: AR, CASP8, CASP9, KEAP1, FAS, CDK2, CASP3

## PMC6818007 F1
Genes: POT1A, CDK2, ATM, CDK1, TP53, TPP1, ATR, POT1

## PMC6819419 F1
Genes: IL33, RIPK3, TRADD, FADD, HMGB1, MLKL, TLR4, TLR3

